# BETAMETHASONE DIPROPIONATE

Organism: Homo sapiens
Source: DSigDB
Evidence: approved drug, PubChem bioassay activity

Targets (5):
- AR (androgen receptor): Potency 0.0338 uM; Ratio Potency (uM) 0.0401477 uM; Potency 23.9145 uM
- CYP19A1 (cytochrome P450 family 19 subfamily A member 1): Potency 3.7578 uM
- ESR1 (estrogen receptor 1): Ratio Potency (uM) 0.00326676 uM; Potency 23.9145 uM
- NR3C1 (nuclear receptor subfamily 3 group C member 1): Ratio Potency (uM) 0.00312844 uM
- TDP1 (tyrosyl-DNA phosphodiesterase 1): Potency 14.9631 uM
